# dilated cardiomyopathy 3B

Organism: Rattus norvegicus
Source: Alliance of Genome Resources disease annotations
Evidence codes: IEA electronic annotation

A dilated cardiomyopathy that has material basis in mutation in the dystrophin (DMD) gene encoding dystrophin on chromosome Xp21.

Associated genes (1):
- Dmd (dystrophin): implicated via orthology, IEA based on DMD (Hsa)

Identifier: DOID:0110461
Synonyms: CARDIOMYOPATHY, DILATED, X-LINKED; CMD3B; DMD-associated dilated cardiomyopathy; DMD-related dilated cardiomyopathy; XLCM; X-LINKED CARDIOMYOPATHIES
Parent terms: is a X-linked monogenic disease; is a dilated cardiomyopathy
